Sulfapyridine
Homo sapiens, Harmonizome dataset CTD Gene-Chemical Interactions

Link: http://ctdbase.org/detail.go?type=chem&acc=D013427
Set type: chemical
Association: gene-chemical associations by manual literature curation
Measurement: association by literature curation

Genes (8):
CXCL1 CCL2 ABCG2 TNF IL12B CXCL8 IFNG NAT2
